GO term: amyloid fibril formation
Species: Gallus gallus
Database: Gene Ontology annotations
Description: The generation of amyloid fibrils, insoluble fibrous protein aggregates exhibiting beta sheet structure, from proteins.
Identifier: GO:1990000
Parent terms: is a protein metabolic process; is a supramolecular fiber organization
Aspect: biological process
Evidence codes: IEA electronic annotation

Genes annotated directly: involved in, IEA (7):
- TARDBP (TAR DNA binding protein)
- APP (amyloid beta precursor protein)
- CD36 (CD36 molecule)
- B2M (beta-2-microglobulin)
- GSN (gelsolin)
- MDM2 (MDM2 proto-oncogene)
- NUP153 (nucleoporin 153)
